Gene list: AUTOSOMAL DOMINANT CEREBELLAR ATAXIA
Species: Homo sapiens
Database: Enrichr library ClinVar 2025
Set type: genes associated with a disease
Resource: https://www.ncbi.nlm.nih.gov/clinvar/

Genes (10):
EP300, FGF14, DYNC1H1, DNMT1, ITPR1, FAT1, SPTBN2, AFG3L2, TTBK2, TGM6
